Organism: Mus musculus
Source: CellMarker 2.0
Tissue: Mandibular alveolar bone
Condition: normal

Marker genes (1):
- Col1a1 (collagen, type I, alpha 1): experiment (PMID 33723232)

Cell type: Mesenchymal cell, Mandibular alveolar bone
Cell Ontology: CL:0008019
Papers: Mapping the immune microenvironment for mandibular alveolar bone homeostasis at single-cell resolution. Bone research 2021 (PMID 33723232)
